Relations of Homo sapiens H2AC12 in MSigDB transcription factor motif sets, through Pathway Commons

H2AC12 has its expression controlled by E2F1; E2F4; POU2F1; RB1; TFDP1; TFDP2.